# polyamine deacetylation (GO:0106047)

Organism: Homo sapiens
Source: miEAA, GO Annotations indirect mature

microRNAs (6):
hsa-miR-17-5p, hsa-miR-181a-5p, hsa-miR-22-3p, hsa-miR-335-5p, hsa-miR-548m, hsa-miR-675-5p
